photoreactive repair
Arabidopsis thaliana, Gene Ontology annotations

The repair of UV-induced T-T, C-T and C-C dimers by directly reversing the damage to restore the original pyrimidines.

Identifier: GO:0000719
Parent terms: is a pyrimidine dimer repair
Aspect: biological process
Evidence codes: IBA biological aspect of ancestor; IMP mutant phenotype

Genes annotated directly (3):
- PHR1: acts upstream of or within, IMP PMID:9061951; IMP PMID:9750104 | involved in, IBA
- PHR2 (photolyase/blue-light receptor 2): involved in, IBA
- CRY3 (cryptochrome 3): involved in, IMP PMID:19074258; IBA
